Organism: Danio rerio
Source: ZFIN single-gene phenotypes, by affected structure or process
Aspect: zebrafish anatomy

Genes whose perturbation gives this phenotype (14):
- kat2a (lysine acetyltransferase 2A): (decreased amount) kat2a<co1007/co1007> (AB) ZDB-PUB-181115-3
- pitx2 (paired-like homeodomain 2): (lacks parts or has fewer parts of type ceratobranchial 5 primary tooth) pitx2<sny6/sny6> (AB/TU) ZDB-PUB-160615-2; (lacks parts or has fewer parts of type ceratobranchial 5 primary tooth) pitx2<sny7/sny7> (AB/TU) ZDB-PUB-160615-2
- mars1 (methionyl-tRNA synthetase 1): (aplastic) mars1<hi4134Tg/hi4134Tg> ZDB-PUB-131121-26
- cdc16 (cell division cycle 16 homolog (S. cerevisiae)): (decreased length) cdc16<s517/s517> (TL) ZDB-PUB-061227-18
- chd7 (chromodomain helicase DNA binding protein 7): (decreased length) chd7<sr5/sr5> ZDB-PUB-221227-3
- prdm1a (PR domain containing 1a, with ZNF domain): (absent) prdm1a<m805/m805> ZDB-PUB-121120-12; (absent) WT + MO2-prdm1a ZDB-PUB-121120-12
- med14 (mediator complex subunit 14): (absent) med14<s231/s231> ZDB-PUB-151111-3
- acvr2aa (activin A receptor type 2Aa): (truncated) WT + MO1-acvr2aa ZDB-PUB-050701-3
- kat2b (lysine acetyltransferase 2B): (decreased amount) kat2b<co1008/co1008> (AB) ZDB-PUB-181115-3
- dmrt2b (doublesex and mab-3 related transcription factor 2b): (morphology) dmrt2b<ioz21/ioz21> (TU) ZDB-PUB-181021-1; (decreased size) dmrt2b<ioz21/ioz21> (TU) ZDB-PUB-181021-1; (decreased size) TU + MO3-dmrt2b ZDB-PUB-181021-1; 1 more
- acvr2ba (activin A receptor type 2Ba): (truncated) WT + MO1-acvr2ba ZDB-PUB-050701-3
- slc10a7 (solute carrier family 10 member 7): (morphology) WT + MO1-slc10a7 ZDB-PUB-180609-12
- ser: (absent) ser<tk18/tk18> ZDB-PUB-970210-29
- smarcal1 (SWI/SNF related, matrix associated, actin dependent regulator of chromatin, subfamily a-like 1): (aplastic) AB + MO1-smarcal1 ZDB-PUB-100105-21

Phenotype: ceratobranchial 5 cartilage
Ceratobranchial cartilage that is the most posterior, bilaterally paired ventral pharyngeal arch cartilage.
Identifier: ZFA:0001521
Parent terms: is a ceratobranchial cartilage; part of pharyngeal arch 7 skeleton
